hsa-miR-556-3p
Homo sapiens, Harmonizome dataset TargetScan Predicted Nonconserved microRNA Targets

Link: http://www.targetscan.org/cgi-bin/targetscan/vert_70/targetscan.cgi?mirg=hsa-miR-556-3p
Set type: microRNA
Association: target gene-microRNA associations predicted using nonconserved miRNA seed sequences
Measurement: association by computational motif search

Genes (382):
PSG5, BCO2, KCNMB3, PSG2, ANGEL2, PSG3, KRT12, CORO7-PAM16, PAM16, PSG11, ZFP14, TFB1M, IKBIP, TUBD1, ZNF548, FCGR3B, DNAJC2, PSG6, FCGR3A, PSG9, DAPL1, TBC1D26, PER3, PARM1, RCBTB2,
LYRM4, TRAPPC8, PRR34, VRK3, RGS9BP, KIAA0232, GTF3C3, MBD2, AGXT2, PPFIBP1, CBFA2T3, UTP4, EIF3I, ETS2, TECRL, FGFBP1, SLC49A4, FAM227A, MTMR1, CALCOCO2, ARL6IP5, SCFD2, HEATR1, PNLIPRP2, ST6GALNAC2,
OTULINL, TESMIN, TTC39C, CPEB3, ARPC1B, SIRPA, SAC3D1, RFC3, CFC1B, S1PR5, EPM2A, CYP4V2, YBX1, BAGE, KIN, HHIPL2, SULT1C4, ADGRL3, TMEM150C, GPBP1, CCN4, DNAAF6, PRSS21, ADRB2, ARSD,
TIPIN, NTF4, COG8, ZNF33A, PAH, ITGA4, IGF1R, CFC1, ZNF584, CD28, PDF, FYB1, CNBP, CAPRIN1, RPA1, ZNF695, CHN2, KIF24, HNRNPA3, GTF2H2, MYOT, GTF2H2C, SLC10A7, ATP4A, ECHDC2,
ABCB10, SLC35A5, RPEL1, CP, IDE, PRELID2, ZNF793, PMPCA, TMEM64, ZNF416, HBP1, GTF2H2C_2, MAPK9, MAB21L1, DUXA, HORMAD1, CIP2A, PPP1CC, TMX1, NHS, APLP2, UBN2, PIGY, PEG3, RFXAP,
VWA1, ENPP1, BOK, BTAF1, MPND, ULK4, ARL13B, KCNG3, PTHLH, MRPL19, TYK2, SLITRK2, DZANK1, ACADS, DGKH, CYP4F8, SH3RF1, SERF1B, SERF1A, GBP7, MBTPS2, CENPF, KRT10-AS1, HNF4A, MLF1,
ATPAF1, PRTFDC1, TNFSF10, PLXNA4, HIBADH, FAM218A, ZFY, ZNF398, SRD5A1, IPO7, FAAH2, SOS2, SCD5, EPHA5, ATP6V1C2, SLC36A2, ZNF829, CDCP2, RPE, TOR4A, MSH2, ARHGEF4, HENMT1, TMA16, DDHD2,
CRHBP, FGFR2, PTPRM, ACTBL2, GDAP2, ALKBH1, BBIP1, STAU1, AP1AR, C1GALT1, VPS13B, SPINT1, PIP5K1C, CDC14A, HOXA13, EYA4, DNAJB6, MBD1, GBE1, NOAZFP, SLCO1C1, ERLIN2, CISD2, TRIM49, FBLN7,
PPP1R14C, MED4, PIEZO2, EEF1AKMT2, FAM3C, NDUFA5, TCEA1, ZCCHC10, IL13, CENPE, PRPF38A, TRPM7, COL5A2, NETO1, KL, TRIM49C, LRRN1, NPTN, SERPINB9, SLC60A1, TAF9B, ZNF354A, PPM1A, NR3C2, DCLRE1B,
F3, IGFL2, BAX, PPP1R3C, WWC2, DAB2, LEPR, JRKL, OGT, UBE3C, CHM, SEPTIN14, MYBL1, ASPH, FNDC9, NSG2, GNPNAT1, CCR4, IFNE, METTL21C, SENP6, C18orf32, ZNF280D, HDIP1, PCNP,
CASD1, HS2ST1, GGT6, TAFA2, NKX2-4, PAQR9, ARB2A, SELENOF, TEK, ANKS1B, GORAB, LRP2, PPM1D, ZNF90, AMT, KDSR, C16orf46, EIF2A, ZNF586, GBP6, AIRIM, WIPF3, KRR1, PLD5, LHFPL3,
DNAH14, ZNF8, TCEAL2, ZNF800, SAR1A, KLF5, G3BP2, MZT1, ADAM9, WNT5A, MGST2, KBTBD7, ZNRF2, SCAF8, SP8, STX17, MTMR2, TRMT13, RPL17-C18orf32, ASCC3, UBE2E1, LYPLA1, TRNT1, TRIM4, MIR646HG,
BCLAF1, ABT1, CROT, GABRA4, GALNT7, LCORL, NCOR1, RNF11, PTPMT1, CRYZ, FHOD3, FLT4, BECN1, ZSCAN30, ADAMTS18, CYP3A7, KLHL23, CDH26, PHOSPHO2-KLHL23, CLCN4, RXRG, ZNF260, BACE1, ARMCX3, FLJ44635,
HMGCS1, CCDC127, UTRN, CD24, PLEKHA5, SLC30A5, SV2B, DENND1B, DNAJC8, WDR41, SNAPC1, ZNF761, SYS1, IL31RA, GTF2F2, MAML2, CEACAM5, DHFR, RLBP1, ACSL1, PI4K2B, TNFSF9, C3orf38, TRAF4, THEMIS,
ARSK, IQUB, RAVER2, CARF, CYP20A1, IDH3A, CCDC85B, MOB1B, UBR3, KIF6, KLF4, GUF1, LMO7, MTRF1L, GSTM3, AEBP2, ERCC8, GHSR, AKIRIN1, MYO1H, SH3D19, NAPG, DTD2, ZBTB38, TRIM41,
NEK4, MTFMT, PSG1, MRPL42, ZSCAN29, BCL2L13, TRIM36
